Organism: Mus musculus
Source: miEAA, GO Annotations indirect mature

microRNAs (26):
- mmu-let-7b-5p
- mmu-miR-124-3p
- mmu-miR-149-5p
- mmu-miR-15a-5p
- mmu-miR-181a-5p
- mmu-miR-181b-5p
- mmu-miR-181c-5p
- mmu-miR-181d-5p
- mmu-miR-185-5p
- mmu-miR-1943-5p
- mmu-miR-19b-3p
- mmu-miR-223-3p
- mmu-miR-24-3p
- mmu-miR-26a-5p
- mmu-miR-297a-5p
- mmu-miR-301b-3p
- mmu-miR-3065-5p
- mmu-miR-30e-5p
- mmu-miR-324-3p
- mmu-miR-3473a
- mmu-miR-384-3p
- mmu-miR-425-5p
- mmu-miR-664-3p
- mmu-miR-7b-5p
- mmu-miR-882
- mmu-miR-9-5p

microRNA set: regulation of cardiac muscle cell action potential involved in regulation of contraction (GO:0098909)
